# repair of mitotic kinetochore microtubule attachment defect

Organism: Mus musculus
Source: Gene Ontology annotations
Aspect: biological process
Evidence codes: IEA electronic annotation; ISO sequence orthology; ISS sequence or structural similarity

The mitotic cell cycle process where kinetochore microtubule attachment defects are corrected.

Genes annotated directly (2):
- Aurkb (aurora kinase B): involved in, ISS; IEA; ISO
- Ttk (Ttk protein kinase): involved in, IEA; ISO

Identifier: GO:0140273
Synonyms: correction of mitotic kinetochore microtubule attachment defects; repair of mitotic kinetochore microtubule attachment defects
Parent terms: is a repair of kinetochore microtubule attachment defect; is a mitotic cell cycle process; part of mitotic metaphase chromosome alignment
